protein-DNA-RNA complex disassembly
Gallus gallus, Gene Ontology annotations

The disaggregation of a protein-DNA-RNA complex into its constituent components.

Identifier: GO:0001117
Parent terms: is a protein-DNA-RNA complex organization; is a protein-containing complex disassembly
Aspect: biological process
Evidence codes: IEA electronic annotation

Genes annotated directly (1):
- PIF1 (PIF1 5'-to-3' DNA helicase): involved in, IEA
